positive regulation of tissue remodeling (GO:0034105)
Homo sapiens, miEAA, GO Annotations indirect mature

microRNAs (27):
hsa-let-7i-5p, hsa-miR-103b, hsa-miR-10a-5p, hsa-miR-130a-3p, hsa-miR-155-5p, hsa-miR-16-5p, hsa-miR-181c-5p, hsa-miR-192-5p, hsa-miR-197-3p, hsa-miR-215-5p, hsa-miR-24-3p, hsa-miR-346, hsa-miR-3614-3p, hsa-miR-4284, hsa-miR-4705, hsa-miR-484, hsa-miR-495-3p, hsa-miR-503-3p, hsa-miR-5688, hsa-miR-6511a-3p, hsa-miR-6511b-3p, hsa-miR-6780a-3p, hsa-miR-6875-3p, hsa-miR-6881-3p, hsa-miR-7-1-3p,
hsa-miR-7-2-3p, hsa-miR-7111-3p
